Organism: Caenorhabditis elegans
Source: WormEnrichr library GO Biological Process AutoRIF
Set type: genes linked to the term through PubMed papers that mention both

Genes (21):
- acaa-2 (3-ketoacyl-CoA thiolase, mitochondrial)
- acox-1.1 (Acyl-coenzyme A oxidase acox-1.1)
- acs-7 (Acyl-CoA synthetase 7)
- daf-16 (Forkhead box protein O)
- daf-2 (Insulin-like receptor subunit beta;Protein kinase domain-containing protein;receptor protein-tyrosine kinase)
- daf-22 (Non-specific lipid-transfer protein-like 2)
- daf-37 (G-protein coupled receptor daf-37)
- daf-38 (G-protein coupled receptor daf-38)
- daf-7 (Dauer larva development regulatory growth factor daf-7)
- daf-8 (Smad protein daf-8)
- dhs-28 (Ketoreductase domain-containing protein)
- F46C5.9 (WD_REPEATS_REGION domain-containing protein)
- glc-1 (Glutamate-gated chloride channel alpha)
- gpa-3 (Guanine nucleotide-binding protein alpha-3 subunit)
- maco-1 (Macoilin)
- maoc-1 (MaoC-like domain-containing protein)
- qui-1 (Protein qui-1)
- sir-2.1 (NAD-dependent protein deacetylase sir-2.1)
- srg-36 (Serpentine receptor class gamma)
- srg-37 (Serpentine receptor class gamma)
- srx-43 (Serpentine receptor class X-43)

Gene set: ascaroside biosynthetic process (GO:1904070)
